# maintenance of protein location

Organism: Gallus gallus
Source: Gene Ontology annotations
Aspect: biological process
Evidence codes: IEA electronic annotation; ISS sequence or structural similarity

Any process in which a protein is maintained in a location and prevented from moving elsewhere. These include sequestration, stabilization to prevent transport elsewhere and the active retrieval of proteins that do move away.

Genes annotated directly (2):
- CDC42 (cell division cycle 42): involved in, ISS
- CHRD (chordin): involved in, IEA

Further genes annotated to more specific terms (29):
- INSIG1 (insulin induced gene 1)
- A0A8V0ZRY6
- ARL2BP (ADP ribosylation factor like GTPase 2 binding protein)
- ERLEC1 (endoplasmic reticulum lectin 1)
- KDELR2 (KDEL endoplasmic reticulum protein retention receptor 2)
- BBS4 (Bardet-Biedl syndrome 4)
- TAF3 (TATA-box binding protein associated factor 3)
- SUN2 (Sad1 and UNC84 domain containing 2)
- PGR (progesterone receptor)
- RANGAP1 (Ran GTPase activating protein 1)
- A0A8V1AA19
- RER1 (retention in endoplasmic reticulum sorting receptor 1)
- PINK1 (PTEN induced putative kinase 1)
- COG7 (component of oligomeric golgi complex 7)
- TAF8 (TATA-box binding protein associated factor 8)
- HSPA5 (heat shock 70kDa protein 5 (glucose-regulated protein, 78kDa))
- INSIG2 (insulin induced gene 2)
- CCDC88A (coiled-coil domain containing 88A)
- SORL1 (sortilin related receptor 1)
- TOPORS (TOP1 binding arginine/serine rich protein)
- BARD1 (BRCA1 associated RING domain 1)
- PKP2 (plakophilin 2)
- KDELR3 (KDEL endoplasmic reticulum protein retention receptor 3)
- HNRNPU (heterogeneous nuclear ribonucleoprotein U)
- ANK3 (ankyrin 3)
- PARK7 (Parkinsonism associated deglycase)
- SUPT7L (SPT7-like STAGA complex gamma subunit)
- FAM76B (family with sequence similarity 76 member B)
- SUN1 (Sad1 and UNC84 domain containing 1)

Identifier: GO:0045185
Parent terms: is a maintenance of location; part of intracellular protein localization
Child terms with annotated genes: maintenance of protein location in cell (29)
